# myelodysplastic syndrome

Organism: Drosophila melanogaster
Source: Alliance of Genome Resources disease annotations
Evidence codes: IEA electronic annotation

A bone marrow cancer that is characterized by under production of white blood cells, red blood cells and platelets.

Associated genes (47):
- Myb (Myb oncogene-like): implicated via orthology, IEA based on Mybl2 (Mmu)
- Asx (Additional sex combs): implicated via orthology, IEA based on Asxl1 (Mmu)
- GstT3 (Glutathione S transferase T3): implicated via orthology, IEA based on GSTT1 (Hsa)
- RpS14b (Ribosomal protein S14b): implicated via orthology, IEA based on rps14 (Dre)
- Orct (Organic cation transporter): marker via orthology, IEA based on SLC22A5 (Hsa)
- sr (stripe): implicated via orthology, IEA based on Egr1 (Mmu)
- Nph (Nucleophosmin): implicated via orthology, IEA based on Npm1 (Mmu)
- nej (nejire): implicated via orthology, IEA based on Crebbp (Mmu)
- Idh (Isocitrate dehydrogenase): implicated via orthology, IEA based on IDH1 (Hsa)
- GstT2 (Glutathione S transferase T2): implicated via orthology, IEA based on GSTT1 (Hsa)
- Srp54 (Splicing regulatory protein 54): marker via orthology, IEA based on SRSF11 (Hsa)
- mys (myospheroid): marker via orthology, IEA based on ITGB3 (Hsa)
- Plc21C (Phospholipase C at 21C): implicated via orthology, IEA based on PLCB1 (Hsa) | marker via orthology, IEA based on PLCB1 (Hsa)
- CG4630 (uncharacterized protein): marker via orthology, IEA based on SLC22A5 (Hsa)
- caly (calypso): implicated via orthology, IEA based on Bap1 (Mmu)
- srp (serpent): marker via orthology, IEA based on GATA1 (Hsa) | implicated via orthology, IEA based on Gata1 (Mmu)
- PolG1 (DNA polymerase gamma subunit 1): implicated via orthology, IEA based on Polg (Mmu)
- salm (spalt major): implicated via orthology, IEA based on SALL4 (Hsa)
- E(z) (Enhancer of zeste): implicated via orthology, IEA based on EZH2 (Hsa)
- CG6418 (uncharacterized protein): marker via orthology, IEA based on DDX42 (Hsa)
- Ras85D (Ras oncogene at 85D): implicated via orthology, IEA based on NRAS (Hsa)
- Arpc1 (Actin-related protein 2/3 complex, subunit 1): implicated via orthology, IEA based on ARPC1B (Hsa)
- dap (dacapo): implicated via orthology, IEA based on CDKN1B (Hsa)
- CG14882 (uncharacterized protein): implicated via orthology, IEA based on MTRR (Hsa)
- GstT1 (Glutathione S transferase T1): implicated via orthology, IEA based on GSTT1 (Hsa)
- GstT4 (Glutathione S transferase T4): implicated via orthology, IEA based on GSTT1 (Hsa)
- aop (anterior open): implicated via orthology, IEA based on ETV6 (Hsa)
- ush (u-shaped): implicated via orthology, IEA based on ZFPM2 (Hsa)
- CG7458 (uncharacterized protein): marker via orthology, IEA based on SLC22A5 (Hsa)
- GATAd (GATAd): marker via orthology, IEA based on GATA1 (Hsa) | implicated via orthology, IEA based on Gata1 (Mmu)
- p53 (p53): implicated via orthology, IEA based on TP53 (Hsa)
- sens-2 (senseless-2): marker via orthology, IEA based on GFI1 (Hsa) | implicated via orthology, IEA based on gfi1aa (Dre)
- RpS14a (Ribosomal protein S14a): implicated via orthology, IEA based on rps14 (Dre)
- salr (spalt-related): implicated via orthology, IEA based on SALL4 (Hsa)
- Xpd (Xeroderma pigmentosum D): implicated via orthology, IEA based on ERCC2 (Hsa)
- Tet (Ten-Eleven Translocation (TET) family protein): implicated via orthology, IEA based on TET2 (Hsa), tet2 (Dre); IEA based on TET2 (Hsa)
- Nlp (Nucleoplasmin): implicated via orthology, IEA based on Npm1 (Mmu)
- Prp8 (pre-mRNA processing factor 8): implicated via orthology, IEA based on PRP8 (Sce)
- CG3294 (uncharacterized protein): implicated via orthology, IEA based on ZRSR2 (Hsa)
- Gbeta13F (G protein beta subunit 13F): implicated via orthology, IEA based on GNB1 (Hsa)
- Sf3b1 (Splicing factor 3b subunit 1): implicated via orthology, IEA based on HSH155 (Sce), SF3B1 (Hsa), Sf3b1 (Mmu)
- SLC22A (SLC22A family member): marker via orthology, IEA based on SLC22A5 (Hsa)
- grn (grain): marker via orthology, IEA based on GATA2 (Hsa) | implicated via orthology, IEA based on GATA2 (Hsa)
- RapGAP1 (Rap GTPase activating protein 1): marker via orthology, IEA based on RAP1GAP (Hsa)
- SC35 (SR family splicing factor SC35): implicated via orthology, IEA based on SRSF2 (Hsa), Srsf2 (Mmu)
- XRCC1 (XRCC1): implicated via orthology, IEA based on XRCC1 (Hsa)
- Atg7 (Autophagy-related 7): implicated via orthology, IEA based on Atg7 (Mmu)

Further genes annotated to more specific terms (15):
Grx5, Hsc70-5, Pus1, XNP, Fdh, TyrRS-m, PIG-T, LeuRS-m, Hsc20, CG2100, Alas, ABCB7, PIG-A, Cyp9f2, Calr

Identifier: DOID:0050908
Synonyms: dysmyelopoietic syndrome; dysmyelopoietic syndromes; hematopoetic myelodysplasia; hematopoetic myelodysplasias; MDS; myelodysplastic syndromes
Parent terms: is a syndrome; is a bone marrow cancer
Child terms with annotated genes: paroxysmal nocturnal hemoglobinuria (2); AMED syndrome (1); alpha-thalassemia myelodysplasia syndrome (1); Refractory Anemia (11)
